Organism: Mus musculus
Source: miEAA, GO Annotations indirect mature

microRNAs (12):
mmu-miR-122-5p, mmu-miR-144-3p, mmu-miR-155-5p, mmu-miR-219a-5p, mmu-miR-223-3p, mmu-miR-32-5p, mmu-miR-344d-3p, mmu-miR-344e-3p, mmu-miR-410-3p, mmu-miR-466l-3p, mmu-miR-5101, mmu-miR-7b-5p

microRNA set: phosphoric diester hydrolase activity (GO:0008081)
